MP_ABNORMAL_THERMAL_NOCICEPTION
Mus musculus, MSigDB 2026.2.Mm, Mammalian Phenotype Ontology

abnormal capability to sense pain elicited by thermal stimulation

Exact source: MP:0002733

Members (171):
9430015G10Rik, Abcc4, Acp3, Adgrg1, Adnp, Adora1, Adora2a, Aff2, Ager, Apoe, Arid1b, Arx, Asic3, Atp1a3, Atpsckmt, Avil, B3gnt3, Bace1, Bambi, Bdkrb1, Cacna1a, Cacna1b, Cacna2d3, Capn7, Caskin1,
Ccdc141, Cdca8, Cdh8, Cdk5r1, Chd7, Clcn6, Cnr1, Cntnap2, Col1a1, Ctsc, Dhtkd1, Drgx, Echs1, Elp1, F2rl1, Faah, Fmr1, Frmpd4, Frzb, Fxr2, Gabbr1, Gabbr2, Gabra4, Galr2, Gbx1,
Git2, Gnao1, Gpr3, Gpr82, Gria3, Gria4, Grik5, Grin2a, Grk5, Grm5, Gt(ROSA)26Sor, Hdac4, Hdc, Hivep2, Hmgn3, Hoxb8, Hoxd1, Hpcal4, Htr1f, Htr7, Ighmbp2, Il10, Ireb2, Kcna1, Kcna6,
Kcnd2, Kcnip3, Kmt5b, L1cam, Lep, Lgals1, Lmo7, Lpar5, Lrp3, Lxn, Marveld1, Mcph1, Mecp2, Mettl15, Mgll, Mmp24, Mrgprd, Nav2, Ndn, Nf2, Nfkb1, Ngf, Nmur2, Nos2, Npepps,
Nr2f6, Ntrk1, Ntsr1, Ntsr2, Oprl1, Oprm1, P2rx2, P2rx3, P2rx6, Pcsk2, Pde8a, Pdyn, Pirt, Pitx3, Ppard, Ppm1f, Ppp2r5d, Prkar1b, Prlhr, Prokr1, Prx, Pstpip2, Ptgs1, Ptgs2, Ptprz1,
Rab18, Rac3, Rapgefl1, Rars1, Rbfox3, Retreg1, Rgs18, Rnf170, Scn10a, Scn11a, Scn9a, Sema6c, Shank3, Slc12a5, Slc33a1, Slc40a1, Slc45a4, Slc6a2, Slc6a4, Slc9a9, Smc6, Smn1, Snx11, Sod1, Tafa1,
Tecpr2, Thop1, Timm8a1, Tlr2, Tlr4, Tmprss9, Tpp1, Trim14, Trpa1, Trpc6, Trpm3, Trpm8, Trpv1, Trpv3, Trpv4, Uchl1, Ucp2, Vwa1, Whrn, Zfhx2, Zfp106
